# histone H3K14 deacetylase activity, hydrolytic mechanism

Organism: Aspergillus nidulans FGSC A4
Source: Gene Ontology annotations
Aspect: molecular function
Evidence codes: IEA electronic annotation

Catalysis of the reaction: histone H3 N6-acetyl-L-lysine (position 14) + H2O = histone H3 L-lysine (position 14) + acetate. This reaction represents the removal of an acetyl group from lysine at position 14 of the histone H3 protein.

Genes annotated directly (1):
- hdaA (histone deacetylase HDA1): enables, IEA

Identifier: GO:0031078
Synonyms: histone deacetylase activity (H3-K14 specific); histone H3-K14 deacetylase activity
Parent terms: is a histone H3K deacetylase activity; is a histone deacetylase activity, hydrolytic mechanism
